Organism: Homo sapiens
Source: Enrichr library Reactome 2022
Set type: genes taking part in a curated pathway
Resource: https://reactome.org/download-data

Genes (35):
- CCR2 (C-C motif chemokine receptor 2)
- CCR6 (C-C motif chemokine receptor 6)
- DEFB1 (defensin beta 1)
- DEFB103A (defensin beta 103A)
- DEFB104A (defensin beta 104A)
- DEFB105A (defensin beta 105A)
- DEFB106A (defensin beta 106A)
- DEFB107A (defensin beta 107A)
- DEFB109B (defensin beta 109B)
- DEFB110 (defensin beta 110)
- DEFB112 (defensin beta 112)
- DEFB113 (defensin beta 113)
- DEFB114 (defensin beta 114)
- DEFB115 (defensin beta 115)
- DEFB116 (defensin beta 116)
- DEFB118 (defensin beta 118)
- DEFB119 (defensin beta 119)
- DEFB121 (defensin beta 121)
- DEFB123 (defensin beta 123)
- DEFB124 (defensin beta 124)
- DEFB125 (defensin beta 125)
- DEFB126 (defensin beta 126)
- DEFB127 (defensin beta 127)
- DEFB128 (defensin beta 128)
- DEFB129 (defensin beta 129)
- DEFB130A (defensin beta 130A)
- DEFB130B (defensin beta 130B)
- DEFB131A (defensin beta 131A)
- DEFB132 (defensin beta 132)
- DEFB134 (defensin beta 134)
- DEFB135 (defensin beta 135)
- DEFB136 (defensin beta 136)
- DEFB4A (defensin beta 4A)
- TLR1 (toll like receptor 1)
- TLR2 (toll like receptor 2)

Gene list: Beta Defensins R-HSA-1461957
